translesion synthesis
Aspergillus nidulans FGSC A4, Gene Ontology annotations

The replication of damaged DNA by synthesis across a lesion in the template strand; a specialized DNA polymerase or replication complex inserts a defined nucleotide across from the lesion which allows DNA synthesis to continue beyond the lesion. This process can be mutagenic depending on the damaged nucleotide and the inserted nucleotide.

Identifier: GO:0019985
Synonyms: bypass DNA synthesis
Parent terms: is a DNA damage tolerance; is a DNA synthesis involved in DNA replication
Child terms with annotated genes: error-prone translesion synthesis (7); error-free translesion synthesis (4)
Aspect: biological process
Evidence codes: IBA biological aspect of ancestor; IEA electronic annotation; ISS sequence or structural similarity

Genes annotated directly (3):
- ANIA_10076 (vezatin family protein): involved in, IBA
- ANIA_05620 (putative DNA polymerase iota): involved in, IBA; IEA
- rad5: involved in, ISS

Genes annotated directly: involved in, IEA (5):
- ANIA_03373 (Y-family DNA polymerase)
- ANIA_04789 (DNA-directed DNA polymerase zeta catalytic subunit REV3)
- ANIA_03909 (putative DNA damage repair protein Mus42)
- ANIA_04678 (DNA-directed DNA polymerase eta)
- ANIA_00809 (DNA-directed RNA polymerase II core subunit RPO21)

Further genes annotated to more specific terms (3):
- ANIA_06298 (uncharacterized protein)
- ANIA_07439 (DNA polymerase epsilon noncatalytic subunit)
- ANIA_10470 (DNA-directed DNA polymerase delta subunit POL31)
